microRNA set: Pathways in cancer
Species: Homo sapiens
Database: miEAA, miRPathDB KEGG mature

microRNAs (214):
hsa-miR-6733-5p, hsa-miR-1-5p, hsa-miR-491-5p, hsa-miR-208b-3p, hsa-miR-497-5p, hsa-miR-139-5p, hsa-miR-6740-5p, hsa-miR-4328, hsa-miR-4724-5p, hsa-miR-448, hsa-let-7f-2-3p, hsa-miR-452-5p, hsa-miR-1185-2-3p, hsa-miR-4680-3p, hsa-miR-195-5p, hsa-miR-101-3p, hsa-miR-15a-5p, hsa-miR-6755-3p, hsa-miR-891b, hsa-miR-155-5p, hsa-miR-622, hsa-miR-449a, hsa-miR-638, hsa-miR-7849-3p, hsa-miR-4641,
hsa-miR-144-5p, hsa-miR-6074, hsa-let-7b-3p, hsa-miR-7-5p, hsa-miR-4999-5p, hsa-miR-26a-1-3p, hsa-miR-15b-5p, hsa-miR-4720-3p, hsa-let-7a-3p, hsa-let-7c-5p, hsa-miR-486-5p, hsa-miR-135a-5p, hsa-miR-185-5p, hsa-miR-29c-3p, hsa-miR-33a-3p, hsa-miR-199a-5p, hsa-miR-133a-3p, hsa-miR-1249-3p, hsa-miR-200a-3p, hsa-miR-663a, hsa-miR-6802-5p, hsa-miR-142-5p, hsa-miR-422a, hsa-miR-200a-5p, hsa-let-7g-5p,
hsa-miR-196b-5p, hsa-miR-126-3p, hsa-miR-23a-3p, hsa-miR-152-3p, hsa-miR-376c-3p, hsa-miR-668-3p, hsa-miR-200b-3p, hsa-miR-499a-5p, hsa-miR-148a-3p, hsa-miR-5003-5p, hsa-miR-6737-5p, hsa-miR-603, hsa-miR-1298-5p, hsa-miR-34c-3p, hsa-miR-541-5p, hsa-miR-206, hsa-miR-140-5p, hsa-miR-509-5p, hsa-miR-221-3p, hsa-miR-19a-3p, hsa-miR-1185-1-3p, hsa-miR-433-3p, hsa-miR-200c-5p, hsa-miR-329-3p, hsa-miR-4260,
hsa-miR-128-3p, hsa-miR-218-5p, hsa-miR-216b-5p, hsa-miR-199a-3p, hsa-miR-3661, hsa-miR-922, hsa-miR-543, hsa-miR-193a-3p, hsa-miR-138-5p, hsa-miR-3148, hsa-miR-18a-5p, hsa-miR-6853-5p, hsa-miR-148b-3p, hsa-miR-302a-5p, hsa-miR-492, hsa-miR-98-5p, hsa-miR-4762-5p, hsa-miR-5572, hsa-let-7a-5p, hsa-miR-494-3p, hsa-miR-6818-5p, hsa-miR-146b-5p, hsa-miR-34c-5p, hsa-miR-125b-5p, hsa-miR-509-3-5p,
hsa-miR-450a-2-3p, hsa-miR-518c-3p, hsa-miR-107, hsa-miR-378a-3p, hsa-miR-198, hsa-miR-150-3p, hsa-miR-34a-3p, hsa-miR-16-5p, hsa-miR-29b-3p, hsa-miR-1471, hsa-miR-585-3p, hsa-miR-141-3p, hsa-miR-30a-3p, hsa-miR-1255a, hsa-miR-425-5p, hsa-miR-503-5p, hsa-miR-449b-5p, hsa-miR-3153, hsa-miR-1-3p, hsa-miR-4789-5p, hsa-miR-182-5p, hsa-miR-424-5p, hsa-miR-193a-5p, hsa-miR-92a-3p, hsa-miR-4418,
hsa-miR-203a-5p, hsa-miR-135b-5p, hsa-miR-30e-3p, hsa-miR-6838-5p, hsa-miR-451a, hsa-miR-6803-3p, hsa-miR-590-5p, hsa-miR-124-3p, hsa-miR-20b-5p, hsa-miR-147a, hsa-miR-22-3p, hsa-miR-6867-5p, hsa-miR-146a-5p, hsa-miR-574-3p, hsa-miR-4677-3p, hsa-miR-26a-5p, hsa-miR-181a-5p, hsa-miR-21-5p, hsa-miR-10b-5p, hsa-miR-28-3p, hsa-miR-2861, hsa-miR-23b-3p, hsa-miR-4789-3p, hsa-miR-6819-5p, hsa-miR-487b-3p,
hsa-miR-204-5p, hsa-miR-194-5p, hsa-miR-202-3p, hsa-miR-4718, hsa-miR-106a-5p, hsa-miR-5089-3p, hsa-miR-20a-5p, hsa-miR-9-3p, hsa-miR-370-3p, hsa-miR-125a-5p, hsa-miR-208a-3p, hsa-miR-196b-3p, hsa-miR-326, hsa-miR-17-5p, hsa-miR-214-5p, hsa-miR-885-5p, hsa-miR-488-5p, hsa-miR-145-5p, hsa-miR-155-3p, hsa-miR-892b, hsa-miR-550a-3p, hsa-miR-1246, hsa-miR-582-5p, hsa-miR-106b-5p, hsa-miR-718,
hsa-miR-4632-3p, hsa-miR-1537-5p, hsa-miR-16-1-3p, hsa-miR-105-5p, hsa-miR-2909, hsa-miR-143-3p, hsa-miR-224-5p, hsa-miR-365a-3p, hsa-miR-205-5p, hsa-miR-193b-3p, hsa-miR-184, hsa-miR-212-3p, hsa-miR-30d-3p, hsa-miR-1255b-5p, hsa-miR-374b-5p, hsa-miR-130a-3p, hsa-miR-223-3p, hsa-miR-9-5p, hsa-miR-132-3p, hsa-miR-27a-3p, hsa-miR-96-5p, hsa-miR-34a-5p, hsa-miR-429, hsa-miR-29a-3p, hsa-miR-203a-3p,
hsa-miR-214-3p, hsa-miR-708-5p, hsa-miR-34b-5p, hsa-miR-6812-5p, hsa-miR-576-5p, hsa-miR-133b, hsa-miR-95-3p, hsa-miR-4643, hsa-miR-93-5p, hsa-miR-608, hsa-miR-6816-3p, hsa-miR-339-3p, hsa-miR-29b-1-5p, hsa-miR-200c-3p
